# S-adenosylmethionine biosynthesis

Organism: Homo sapiens
Source: PANTHER Pathway, Enrichment Map gene sets

Genes (3):
- MAT1A (methionine adenosyltransferase 1A)
- MAT2A (methionine adenosyltransferase 2A)
- MTR (5-methyltetrahydrofolate-homocysteine methyltransferase)

Identifier: P02773
